PMC5752532-oncotarget-08-109436-s004.xlsx-Cancer Vs Normal-up-RNA Degradation
Homo sapiens, Enrichr library Rummagene signatures

Study: PMC5752532
Set type: gene sets mined from supplementary tables of open-access papers
Resource: https://rummagene.com/

Labelled up (11):
BTG1 CNOT7 DIS3 EDC4 EXOSC5 LSM4 LSM5 LSM6 LSM8 PARN TENT4A
